Gene list: HP_LARYNGOMALACIA
Species: Homo sapiens
Database: MSigDB 2026.2.Hs, Human Phenotype Ontology
Description: Laryngomalacia. Laryngomalacia is a congenital abnormality of the laryngeal cartilage in which the cartilage is floppy and prolapses over the larynx during inspiration. [https://orcid.org/0000-0002-0736-9199]
Exact source: HP:0001601

Members (100):
- UFC1 (ubiquitin-fold modifier conjugating enzyme 1)
- DLK1 (delta like non-canonical Notch ligand 1)
- ATP6V1E1 (ATPase H+ transporting V1 subunit E1)
- HYLS1 (HYLS1 centriolar and ciliogenesis associated)
- SOX9 (SRY-box transcription factor 9)
- TBX1 (T-box transcription factor 1)
- UBE3B (ubiquitin protein ligase E3B)
- RPL10 (ribosomal protein L10)
- ZNF699 (zinc finger protein 699)
- KCNMA1 (potassium calcium-activated channel subfamily M alpha 1)
- KAT6B (lysine acetyltransferase 6B)
- SMAD2 (SMAD family member 2)
- KIF7 (kinesin family member 7)
- LMNA (lamin A/C)
- PKDCC (protein kinase domain containing, cytoplasmic)
- SIAH1 (siah E3 ubiquitin protein ligase 1)
- TM2D3 (TM2 domain containing 3)
- CTSK (cathepsin K)
- ADARB1 (adenosine deaminase RNA specific B1)
- DTYMK (deoxythymidylate kinase)
- IDH1 (isocitrate dehydrogenase (NADP(+)) 1)
- MEIS2 (Meis homeobox 2)
- CHD7 (chromodomain helicase DNA binding protein 7)
- REL (REL proto-oncogene, NF-kB subunit)
- ALPK3 (alpha kinase 3)
- BRF1 (BRF1 general transcription factor IIIB subunit)
- RFX7 (regulatory factor X7)
- H3-3B (H3.3 histone B)
- KANSL1 (KAT8 regulatory NSL complex subunit 1)
- JMJD1C (jumonji domain containing 1C)
- TCTN3 (tectonic family member 3)
- FGFR2 (fibroblast growth factor receptor 2)
- HDAC4 (histone deacetylase 4)
- LTBP3 (latent transforming growth factor beta binding protein 3)
- HSPG2 (heparan sulfate proteoglycan 2)
- GALC (galactosylceramidase)
- LTBP4 (latent transforming growth factor beta binding protein 4)
- TBX3 (T-box transcription factor 3)
- HNRNPR (heterogeneous nuclear ribonucleoprotein R)
- CILK1 (ciliogenesis associated kinase 1)
- ZBTB7A (zinc finger and BTB domain containing 7A)
- RALGAPA1 (Ral GTPase activating protein catalytic subunit alpha 1)
- SETBP1 (SET binding protein 1)
- NRCAM (neuronal cell adhesion molecule)
- HOXD13 (homeobox D13)
- KAT6A (lysine acetyltransferase 6A)
- SCARF2 (scavenger receptor class F member 2)
- HAAO (3-hydroxyanthranilate 3,4-dioxygenase)
- PCNT (pericentrin)
- MEG3 (maternally expressed 3)
- KDM6B (lysine demethylase 6B)
- HIRA (histone cell cycle regulator)
- ASXL3 (ASXL transcriptional regulator 3)
- POLR3A (RNA polymerase III subunit A)
- PPM1D (protein phosphatase, Mg2+/Mn2+ dependent 1D)
- EP300 (EP300 lysine acetyltransferase)
- SYT1 (synaptotagmin 1)
- PSAP (prosaposin)
- ADAMTSL2 (ADAMTS like 2)
- EFL1 (elongation factor like GTPase 1)
- BCL11A (BCL11 transcription factor A)
- AHDC1 (AT-hook DNA binding motif containing 1)
- APC (APC regulator of Wnt signaling pathway)
- RAF1 (Raf-1 proto-oncogene, serine/threonine kinase)
- NFIX (nuclear factor I X)
- WRN (WRN RecQ like helicase)
- SEMA3E (semaphorin 3E)
- LONP1 (lon peptidase 1, mitochondrial)
- GP1BB (glycoprotein Ib platelet subunit beta)
- GMNN (geminin DNA replication inhibitor)
- FBN1 (fibrillin 1)
- COL12A1 (collagen type XII alpha 1 chain)
- KRT14 (keratin 14)
- FLNA (filamin A)
- AFF4 (ALF transcription elongation factor 4)
- POR (cytochrome p450 oxidoreductase)
- SEC24C (SEC24 homolog C, COPII component)
- POLR1A (RNA polymerase I subunit A)
- LRP4 (LDL receptor related protein 4)
- KDM2B (lysine demethylase 2B)
- NOTCH3 (notch receptor 3)
- UFD1 (ubiquitin recognition factor in ER associated degradation 1)
- SATB2 (SATB homeobox 2)
- FLVCR1 (FLVCR choline and heme transporter 1)
- RREB1 (ras responsive element binding protein 1)
- RTL1 (retrotransposon Gag like 1)
- KRT5 (keratin 5)
- SOX4 (SRY-box transcription factor 4)
- COMT (catechol-O-methyltransferase)
- SNIP1 (Smad nuclear interacting protein 1)
- CREBBP (CREB binding lysine acetyltransferase)
- DOT1L (DOT1 like histone lysine methyltransferase)
- PRMT7 (protein arginine methyltransferase 7)
- VPS13B (vacuolar protein sorting 13 homolog B)
- ORC6 (origin recognition complex subunit 6)
- TMEM63B (transmembrane protein 63B)
- CACNA1C (calcium voltage-gated channel subunit alpha1 C)
- H3-3A (H3.3 histone A)
- ARVCF (ARVCF delta catenin family member)
- XPO1 (exportin 1)
